GO term: monoatomic ion transmembrane transport
Species: Candida albicans SC5314
Database: Gene Ontology annotations
Description: A process in which a monoatomic ion is transported across a membrane. Monatomic ions (also called simple ions) are ions consisting of exactly one atom.
Identifier: GO:0034220
Synonyms: ion membrane transport; transmembrane ion transport
Parent terms: is a monoatomic ion transport; is a transmembrane transport
Child terms with annotated genes: monoatomic cation transmembrane transport (67); monoatomic anion transmembrane transport (3)
Aspect: biological process
Evidence codes: IBA biological aspect of ancestor; IEA electronic annotation

Genes annotated directly (3):
- ENA2 (Na(+)-exporting P-type ATPase): involved in, IBA
- ENA21 (Ena21p): involved in, IBA
- VMA7 (H(+)-transporting V1 sector ATPase subunit F): acts upstream of or within, IEA

Further genes annotated to more specific terms (68):
- CNH1 (Cnh1p)
- MRS4 (Fe(2+) transporter)
- ALR1 (Mg(2+) transporter)
- YVC1 (Yvc1p)
- FTR2 (Ftr2p)
- NAD4 (NADH dehydrogenase subunit 4)
- PMA1 (H(+)-exporting P2-type ATPase)
- CAALFM_C700270WA (fluoride transporter)
- VMA11 (H(+)-transporting V0 sector ATPase subunit c')
- ZRT101
- PMR1 (Ca(2+)/Mn(2+)-transporting P-type ATPase)
- FET3 (ferroxidase)
- VMA5 (H(+)-transporting V1 sector ATPase subunit C)
- POR1 (porin)
- TFP1 (H(+)-transporting V1 sector ATPase subunit A)
- ZRT2 (low-affinity Zn(2+) transporter)
- FRP1 (Frp1p)
- SMF12 (divalent metal ion transporter)
- STV1 (Stv1p)
- ZRC1
- HAK1 (Hak1p)
- MID1 (Mid1p)
- ATP1 (F1F0 ATP synthase subunit alpha)
- CAALFM_C602150CA (uncharacterized protein)
- VMA10 (H(+)-transporting V1 sector ATPase subunit G)
- TOK1 (Tok1p)
- CAALFM_C406770WA (metal cation transporter)
- VPH1 (H(+)-transporting V0 sector ATPase subunit a)
- TRK1 (Trk1p)
- MRS2 (Mrs2p)
- CTR1 (high-affinity Cu transporter)
- CAALFM_C306710WA (uncharacterized protein)
- GDT1 (putative ribosome biosynthesis protein)
- CAALFM_C110750CA (H(+)-transporting V0 sector ATPase subunit e)
- FTR1 (high-affinity iron permease)
- ATP2 (F1F0 ATP synthase subunit beta)
- SMF3 (putative divalent metal ion transporter)
- FTH2 (Fth2p)
- SMF13
- CAALFM_C400820WA (uncharacterized protein)
- VMA6
- CTR2 (low-affinity Cu transporter)
- SUL2 (sulfate permease)
- VCX1 (Vcx1p)
- VMA2 (H(+)-transporting V1 sector ATPase subunit B)
- FET99 (Fet99p)
- MNN2 (Mnn2p)
- VMA4 (H(+)-transporting V1 sector ATPase subunit E)
- CAALFM_CR10800CA (uncharacterized protein)
- FET34 (ferroxidase)
- VMA13 (H(+)-transporting V1 sector ATPase subunit H)
- FTH1 (Fth1p)
- PMC1 (calcium-transporting ATPase)
- CUP5 (H(+)-transporting V0 sector ATPase subunit c)
- CCH1 (Cch1p)
- CAALFM_C301680CA (uncharacterized protein)
- FESUR1 (Fesur1p)
- FET31 (Fet31p)
- FET33 (putative oxidoreductase)
- FLC2 (flavin adenine dinucleotide transporter)
- ALS3 (adhesin ALS3)
- MNR2 (putative Mg(2+) transporter)
- CSA2 (Csa2p)
- CAALFM_C113280CA (H(+)-transporting V0 sector ATPase subunit c'')
- NAD5 (NADH dehydrogenase subunit 5)
- SMF11
- NHX1 (bifunctional K:H/Na:H antiporter)
- ATP9 (ATPase subunit 9)
